Phenotype: increased single cell response threshold
Species: Mus musculus
Database: Mouse Genome Informatics, Mammalian Phenotype annotations of single-gene genotypes
Description: increase in the value at which a stimulus first elicits a recordable response recorded in a single cell
Identifier: MP:0003465
Parent terms: is a abnormal single cell response threshold

Genes whose perturbation gives this phenotype (1):
- Dagla (diacylglycerol lipase, alpha): Dagla<Gt(OST288027)Lex>/Dagla<Gt(OST288027)Lex> PMID:21807615
